Organism: Sus scrofa
Source: Gene Ontology annotations
Aspect: biological process
Evidence codes: IEA electronic annotation

Genes annotated directly (3):
- SIGIRR (single Ig and TIR domain containing): involved in, IEA
- ELANE (elastase, neutrophil expressed): involved in, IEA
- F2RL1 (F2R like trypsin receptor 1): involved in, IEA

Further genes annotated to more specific terms (6):
- CD24
- APOD (apolipoprotein D)
- NR1H4 (nuclear receptor subfamily 1 group H member 4)
- MUL1 (mitochondrial E3 ubiquitin protein ligase 1)
- ARG2 (arginase 2)
- OAS1 (2'-5'-oligoadenylate synthetase 1)

GO term: negative regulation of chemokine production
Any process that stops, prevents, or reduces the frequency, rate, or extent of chemokine production.
Identifier: GO:0032682
Synonyms: down regulation of chemokine production; down-regulation of chemokine production; downregulation of chemokine production
Parent terms: is a negative regulation of cytokine production; is a regulation of chemokine production
Regulates: negatively regulates chemokine production
Child terms with annotated genes: negative regulation of monocyte chemotactic protein-1 production (3); negative regulation of macrophage inflammatory protein 1 alpha production (1); negative regulation of chemokine (C-C motif) ligand 4 production (1); negative regulation of chemokine (C-C motif) ligand 5 production (2); negative regulation of IP-10 production (1); negative regulation of chemokine (C-X-C motif) ligand 2 production (1)
